NONHSAG053895
Homo sapiens, miEAA, NPInter precursor

microRNAs (2):
- hsa-mir-150
- hsa-mir-320a
